Irf4 (interferon regulatory factor 4) (part 2 of 5)
Mus musculus, UniBind robust binding sites

Method: ChIP-seq peaks with a well-placed motif match, within 1000 bases of a transcription start site; from most of the collection's experiments

Genes with a site, most supported first, continued:
Gm28529 Rock1 Snrpd1 Impact Zfp24 Galnt1 Ercc3 Fam13b Pura Zmat2 Phax Aldh7a1 Gm19519 Rbm22 Camk2a Nars1 Mppe1 Rnmt Mims1 Tcf4 Gm45879 4930503L19Rik Stard6 Mbd1 Ark2n
ENSMUSG00000056682 Rps6kb2 Rnaseh2c ENSMUSG00000094281 Mark2 Bscl2 Uqcc3 Myrf Sdhaf2 Cpsf7 Ddb1 Tkfc A430093F15Rik Pip5k1bos Smarca2 Pank1 ENSMUSG00000087783 Btaf1 Zfp518a Mir8092 Gm46644 Dnmbp Chuk 4930505N22Rik Nfkb2
Cuedc2 Taf5 Sfr1 Dusp5 Smc3 Gm50402 Zdhhc6 Vti1a Casp7 Dclre1a Nhlrc2 Cacul1 ENSMUSG00000092655 Csf2ra Cdnf Gata3un Atp5f1c Kin Prkcq Pfkfb3 Il15ra ENSMUSG00000086340 Dnajc1 Anapc2 Ssna1
Sec16a 0610009E02Rik Slc2a6 Vav2 Gm25541 Gm13421 Ddx31 Gtf3c4 Sptan1 Ptpa Ptges2 Mapkap1 Psmd5 Ggta1 Mrrf Rbm18 Orc4 Mbd5 Mmadhc Gm13483 Rbm43 Arl6ip6 Ermn Ubr3 Sp3os
Itprid2 Zc3h15 Timm10 Ambra1 Phf21a Slc35c1 Prrg4 Dnajc24 ENSMUSG00000074981 Zfp770 ENSMUSG00000093368 Gpr176 Knl1 Pla2g4f Zfp106 Mapda Lcmt2 Eif3j1 ENSMUSG00000104603 Gabpb1 Sppl2a Astl Chchd5 Slc20a1 Gm56350
Snrpb Vps16 Pced1a Tmem230 Shld1 Tasp1 Apmap Psmf1 6820408C15Rik Zcchc3 H13 Commd7 Mapre1 Eif2s2 Rpn2 Mroh8 ENSMUSG00000092849 Adrm1 Fndc11 Lime1 Dnajc5 Prpf6 Hey1 Ythdf3 Rpl22l1
ENSMUSG00000103827 Mynn Mfn1 Atp11b Gm42751 Gm42920 Hspa4l Elf2 ENSMUSG00000036381 Mir8120 Rsrc1 Gm1647 Gm23025 Mrpl24 Nes Ssr2 Mtx1 Cks1b Shc1 Pygo2 Pmvk Rab13 Rfx5 Psmd4 Gabpb2
Gm16740 Prune1 Cers2 ENSMUSG00000093424 Mcl1 H2ac18 Gm20634 ENSMUSG00000105610 Gm5544 ENSMUSG00000087759 Magi3 Ddx20 Ampd2 Prpf38b Extl2 Slc30a7 Vcam1 Gm43285 Camk2d Fam241a Elovl6 Ints12 Gstcd Gm42567 ENSMUSG00000106439
Trmt10a Rpf1 ENSMUSG00000048652 Prkacb Tmem68 Tgs1 Rad54b Tmem67 Nkain3 Lyrm2 Rragd Rngtt Gm11934 Slc35a1 Smim8 Ndufb6 Aptx Dcaf12 Fam219a Dnai1 Gne Zcchc7 Zbtb5 Tdrd7 Hemgn
Col15a1 Sec61b Nipsnap3b Klf4 Rnf183 Zdhhc21 Haus6 Caap1 Mysm1 ENSMUSG00000086251 Mier1 Tmem59 Tceanc2 Magoh Coa7 Tut4 Orc1 Prpf38a Eps15 Cmpk1 Gm24045 Tesk2 Kif2c ENSMUSG00000095676 Slc2a1
Gnl2 Dnali1 Snip1 Adprs Tmem234 Eif3i Khdrbs1 Ythdf2 Snora16a Snhg12 ENSMUSG00000105911 Rcc1 Eya3 Gpr3 Nudc Zfp593 Eloa Cdc42 Usp48 Mrto4 Iffo2 Miip Fv1 Lzic Nmnat1
Gm13091 Faap20 Ube2j2 Fam133b ENSMUSG00000092698 Kmt2c Ost4 Cgref1 ENSMUSG00000101678 Gtf3c2 Zfp513 Ppp1cb Tnip2 Sh3bp2 Tmem128 Bod1l Smim20 Tbc1d19 Gm43323 Kdr Aasdh Utp3 Gm9958 Uso1 Cnot6l
Gbp10 Lrrc8c Pigg Gm43081 Pole Pxmp2 Iscu ENSMUSG00000096243 ENSMUSG00000086849 Arpc3 P2rx4 Rhof Gm38102 Gm15747 Arl6ip4 Gtf2h3 Eif2b1 Asl Ppp1r35 Zfp113 Gm42424 Mafk Pdap1 Bud31 Ptcd1
Cpsf4 ENSMUSG00000107387 ENSMUSG00000097321 Rpa3 Tmem106b St7 Zfp800 Exoc4 Stmp1 Hipk2 Mkrn1 Gm10244 Ndufb2 Gm16272 Braf Ssbp1 Tra2a Hoxa10 Kbtbd2 ENSMUSG00000108080 Nt5c3 Ppm1k Serbp1 Rpia Krcc1
Mir8112 Ptcd3 Vamp5 Retsat Elmod3 Gm33024 Spr Cct7 Pradc1 Gm44089 Gmcl1 Gm44036 Aak1 Gm44187 ENSMUSG00000097693 1810044D09Rik Nr2c2 Rbsn Mitf Arl8b Gt(ROSA)26Sor Emc3 Fancd2 ENSMUSG00000042087 Erc1
Wnk1 Phb2 Emg1 Cd4 Lag3 Nop2 Klrb1b Gm44511 Clec2f Borcs5 Dusp16 Cmas Gm22792 Mrps35 Ppp6r1 Gm44878 Zfp446 Chmp2a Dhx34 Inafm1 Ap2s1 Slc1a5 Trappc6a Bloc1s3 Rab4b
Pld3 2310022A10Rik Fbl ENSMUSG00000109015 Rps16 ENSMUSG00000077711 Paf1 Med29 Cox7a1 Fxyd5 Gm12758 ENSMUSG00000086526 ENSMUSG00000086184 Cebpg ENSMUSG00000108333 Gpatch1 ENSMUSG00000097509 Josd2 Nosip Prrg2 Rps11 Ftl1 ENSMUSG00000110350 ENSMUSG00000109602 Selenos
Gm45081 Det1 ENSMUSG00000108791 Fanci Iqgap1 Wdr73 3110040N11Rik Gm45016 Ankrd42 Gm37008 Rab30 ENSMUSG00000074024 Clns1a Rsf1os2 Gm33882 Rps3 Snord15a Pold3 Pgm2l1 Gm34821 Ppme1 C2cd3 Clpb Rhog Trim5
Tmem41b Zfp143 Rnf141 Arl6ip1 Gm44652 Plk1 ENSMUSG00000086942 Maz AI467606 2310057M21Rik Hmx3 Edrf1 Syt8 Pnpla6 Zfp958 Cars2 Ing1 Cul4a Pcid2 Plekha2 ENSMUSG00000110148 Nsd3 Lsm1 Bag4 Ubxn8
Gsr Gtf2e2 ENSMUSG00000049476 5430403N17Rik Gm38414 Vps37a Cnot7 Ufsp2 Cfap96 Cenpu Spcs3 ENSMUSG00000110419 Nek1 Msmo1 Tmem192 Zfp869 Tssk6 Rab3a Ushbp1 Unc13a Tpm4 Gm16091 Gm45714 Inpp4b Gm45449
Ndufb7 Dnajb1 Zswim4 Gadd45gip1 Lonp2 ENSMUSG00000098534 ENSMUSG00000097194 Cnot1 4930513N10Rik Ctcf Nfat5 Glg1 Mlycd 1700016A09Rik Tsnax Cfap300 Maml2 Smco4 Zfp426 Fbxl12 Ubl5 Pde4a Smarca4 Ecsit Vps26b
Ncapd3 Nfrkb ENSMUSG00000066771 Chek1 Gm48127 Cbl Gm48604 Hyou1 ENSMUSG00000111088 ENSMUSG00000110773 Cd3g Rexo2 Sdhd Timm8b Sik2 Csk Stra6 Pml Arih1 ENSMUSG00000111232 Ciao2a Rps27l Rfx7 4930509E16Rik Ccpg1
Pierce2 4933433G15Rik Cilk1 Eef1a1 Cdc50a 4930429F24Rik Sh3bgrl2 Snx14 Plscr1 Pls1 Tfdp2 Msl2 Gm37953 Dnajc13 Tex264 Manf ENSMUSG00000090207 Hyal3 Naa80 Usp4 Ndufaf3 ENSMUSG00000103103 Ptpn23 Lrrfip2 4930520O04Rik
Myd88 ENSMUSG00000111639 Suv39h1 Gm14634 Ddx3x Nkrf Cd40lg Fgf13 Msn ENSMUSG00000081004 Gla Hnrnph2 Acot9 Rps6ka3 Tceanc Msl3 Rrs1 Terf1 Ly96 Ptp4a1 Prim2 1700001G17Rik Gm37506 Mrps9 Tgfbrap1
Tpp2 Tex30 Ercc5 Nabp1 Hibch Gtf3c3 Sgo2a Ppil3 Nif3l1 Ndufb3 Hycc2 Gm37977 Nbeal1 Icos Eef1b2 Ndufs1 Creb1 Acadl Ikzf2 Smarcal1 Tns1 Rufy4 A630095N17Rik Dnajb2 Chpf
Tmem198 ENSMUSG00000104497 Cul3 Dock10 Cab39 Sh3bp4 Lrrfip1 Septin2 Sept2 Stk25 Gm28536 Relch Pign Bcl2 Kdsr Gm27184 Tmem185b Tmem177 Ddx18 Ubxn4 Dyrk3 Rassf5 Ikbke Rabif Ptprv
Csrp1 ENSMUSG00000104291 Uchl5 Ro60 Gm29170 Rgs2 Tpr Odr4 Rnf2 Rgl1 Arpc5 Rgs8 Gm28512 Mr1 Cep350 ENSMUSG00000102833 Axdnd1 Tor3a Rasal2 Cacybp 4933417C20Rik Zbtb37 Gas5 Gm26224 Pigc
Gm38304 Mpzl1 Gm16565 Gm37748 Gm6345 ENSMUSG00000091993 Cd84 Pigm Igsf9 Ifi206 Ifi214 Gm37306 Tfb2m Cnst Rab3gap2 Iars2 Gm37785 Spata17 Gpatch2 Pacc1 Ppp2r5a Traf5 Gm26879 ENSMUSG00000094131 Cd46
Akap12 Esr1 Stxbp5 Aig1 Abracl Gm33056 L3mbtl3 Hint3 Tspyl1 Tube1 Fam229b Rpf2 Ak9 Cd164 Ostm1 1700027J07Rik Gopc Ranbp2 Chst3 Tbata Lrrc20 Herc4 Ado Sumo3 Gm49325
Cfap410 Apc2 Mbd3 Dapk3 ENSMUSG00000053603 Prdm4 Metap2 Fgd6 Vezt Gm49628 ENSMUSG00000089146 Atp2b1 Gm34574 Tmtc2 Ccdc59 Mettl25 ENSMUSG00000112458 Tsfm Myl6b Ikzf4 Limk2 Ewsr1 Rhbdd3 Polm ENSMUSG00000084231
Eldr Plek Gm12053 ENSMUSG00000077621 ENSMUSG00000086725 Prorsd1 ENSMUSG00000085165 Rnf145 Gm16170 Tgtp2 Jade2 Gm24198 Hint1 G3bp1 4930412M03Rik Alkbh5 Gm45605 Mapk7 Grap Gm12273 Zswim7 Ttc19 Cenpv Cox10 ENSMUSG00000087497
Mpdu1 Mir1934 Tmem95 Kctd11 Ctdnep1 Elp5 ENSMUSG00000105100 Pfn1 Spag7 Zfp3 Rpain Nup88 Derl2 Mis12 Med31 4930563E22Rik ENSMUSG00000106179 Wdr81 ENSMUSG00000085941 Slfn9 Ccl5 Aatf Ankrd40 Eme1 Phb1
ENSMUSG00000085578 4833417C18Rik Cbx1 Cisd3 Med1 Stard3 1700003D09Rik Ikzf3 Lrrc3c Msl1 Wipf2 Gm23451 Top2a Odad4 Rab5c Mlx Dusp3 Cfap97d1 Hdac5 Mir8101 Hexim1 Arf2 Kansl1 Dcaf7 Snord104
Gm22711 ENSMUSG00000105884 Prkca Gm11693 Cd300a Mrpl58 Jmjd6 Mettl23 Septin9 Tnrc6c Cbx8 Baiap2 Gm11767 Oxld1 Ccdc137 Mcrip1 Cenpx Gm11774 ENSMUSG00000084597 Pum2 Rnaseh1 Cbll1 Hbp1 Ifrd1 Gm7008
Dock4 Zfp277 Gm47552 Nfkbia Sec23a 9330151L19Rik ENSMUSG00000095776 Trmt5 Slc38a6 Wdr89 Fut8 Pals1 Dcaf5 Med6 Zfyve1 Rnf113a2 Aldh6a1 Lin52 Dlst Eif2b2 Nek9 ENSMUSG00000086689 Ddx24 Atg2b Cyp46a1
Wdr20 Gm48405 Tecpr2 Gm48630 Cdc42bpb Mark3 2810029C07Rik Atp5mj Mir203 Btbd6 Ighv8-4 Wdr37 Larp4b Gm48888 B3galnt2 AW209491 Gm11292 H2bc8 H2ac8 H2bc4 H2ac6 H2bc3 H2ac5-ps Mrs2 Ripk1
Tubb2a ENSMUSG00000113170 Nrn1 Snrnp48 ENSMUSG00000114585 Dek Gm16578 Rab24 Mir6944 Caml Hnrnpa0 Naa35 Platr25 Ptch1 Gm47513 Slc71a2 Ptdss1 Mterf3 Zfp729a ENSMUSG00000114923 Fam151b F2r Btf3 Gm9828 Marveld2
ENSMUSG00000042590 Smim15 Mir1904 Plpp1 Pxk Atxn7 Mrps16 Anxa7 Ap3m1 Adk Gm32307 Gm47920 Slmap Dcp1a Prkcd Tspan14 Cnih1 Gm48933 Trav2 Traj1 Prmt5 Ngdn Tinf2 Gm49067 Khnyn
Zmym2 Micu2 ENSMUSG00000097303 Fgf9 ENSMUSG00000090881 Kpna3 Elp3 Ccdc25 Ppp2r2a Nudt18 Rcbtb2 Med4 Slc25a30 Diaph3 Sox21 Sox21os1 Abcc4 Cldn10 Oxct1 Ptger4 Gm20957 Rictor Nadk2 Sub1 Zfp622
Otulin Cct5 Cpq ENSMUSG00000115715 Gm8705 Gm49077 Slc25a32 Dcaf13 Deptor Tbc1d31 Myc Pvt1 ENSMUSG00000098998 Ndrg1 ENSMUSG00000091412 Zfat ENSMUSG00000093387 Eef1d Tigd5 Scrib Ncf4 Gcat Pla2g6 Mief1 Zc3h7b
Tob2 Gm49476 Polr3h Ccdc134 Tnfrsf13c Smdt1 Tbc1d22a Ano6 4833422M21Rik Prkag1 Cers5 Eif4b Mir688 Calcoco1 Zfp385a Trap1 Alg1 Eef2kmt Nubp1 Clec16a ENSMUSG00000076258 Snx29 Rrn3 Cep20 Rimbp3
Klhl6 Dgkg Dnajb11 Tbccd1 Eif4a2 Atp13a3 Acap2 Pak2 Zfp148 ENSMUSG00000086324 Gm49662 Iqcb1 Atp6v1a Sidt1 Gtpbp8 Btla Cd47 Alcam Senp7 St3gal6 Usp25 Donson Gm10785 Pdcd2 Lnpep
Zfp946 Hcfc1r1 Thoc6 Amdhd2 Telo2 Unkl Smim29 ENSMUSG00000116884 Anks1 Srsf3 Gm16196 Btbd9 Gm50240 Hsf2bp Rrp1b Akap8 Kifc1 H2-K2 Gtf2h4 Atat1 Mir1894 ENSMUSG00000092368 Gm29402 Trim39 Or2h2
ENSMUSG00000090556 Mrps18a Lrrc73 Pex39 Rpl7l1 Plcl2 Mir7b A230051N06Rik Rfx2 Pja2 Rab12 ENSMUSG00000117069 Smchd1 Togaram2 E330032C10Rik Dpy30 Eif2ak2 Cebpz Ndufaf7 Morn2 Ppm1b Msh6 Mettl4 2700099C18Rik Gm1976
Osbpl1a Slc39a6 Elp2 Sap130 Epb41l4aos Gm23639 Sting1 Ndufa2 Ik Hars1 Hars2 Nr3c1 Tnfaip8 Csnk1g3 Napg St8sia3os Malt1 Me2 Gm23301 Snord58b Ptgr3 Cyb5a Socs6 Kmt5b Unc93b1
Rce1 Ccs Ccdc87 Mrpl11 Sart1 Fosl1 Rela Sipa1 Map3k11 Pcnx3 Dpf2 Gm42067 Znhit2 Snx15 Cdc42bpg Gm50198 Vegfb Otub1 Cox8a Tmem223 Snora57 1810009A15Rik Mir5136 Gm49416 Asrgl1
ENSMUSG00000024658 Fads2 Slc15a3 ENSMUSG00000118027 Prpf19 Stx3 Osbp 1110059E24Rik Abhd17b Rcl1 Atad1 Mir3970 Marchf5 Cep55 ENSMUSG00000069554 Plce1 Tll2 Pik3ap1 R3hcc1l BC037704 4833438C02Rik Sh3pxd2a Gsto1 ENSMUSG00000092966 Itprip
Smndc1 ENSMUSG00000117768 4833407H14Rik Zfp950 Prpf18 Optn Celf2 Gm36932 Rbm17 Gm17490 Mindy3 Mir7655 Msrb2 Yme1l1 Mastl Uap1l1 C8g Fbxw5 Glt6d1 Dnlz Pmpca Entr1 Snora17 Snhg7os Surf2
Surf1 Rexo4 Wdr5 Gm13393 Med27 Coq4 Trub2 Odf2 BC005624 Usp20 Prrc2b Uck1 Sh2d3c Hspa5 Fbxw2 Gm35202 Nr6a1 Gm13474 Ppp6c Gm13522 ENSMUSG00000053472 Ccdc148 Pkp4 Baz2b ENSMUSG00000086603
Rbms1 Tank Dpp4 Spc25 Scrn3 Cirsr Ift70a1 Gm22606 Ube2l6 P2rx3 Cstpp1 Hsd17b12 Nat10 Kif18a Gm13982 Chac1 Itpka Atp8b4 Blvra Dusp2 Bub1 Stk35 Prnp Prn Gpcpd1
Sec23b Fam110a Defb20 Trpc4ap Ergic3 6430550D23Rik Rbm39 Ndrg3 Src Ralgapb Ppp1r16b Top1 Oser1 ENSMUSG00000099632 Ttpal Ada Pigt Ube2c ENSMUSG00000086453 Elmo2 Ddx27 Spata2 Mocs3 Dpm1 ENSMUSG00000093752
Taf4 4921531C22Rik Ogfr ENSMUSG00000098051 Rtel1 Tpd52 Rbis Nceh1 Tnik Ttc14 Dcun1d1 Anxa5 1810062G17Rik Mir7009 Il2 Fgf2 Larp1b D3Ertd751e Sclt1 Mgst2 Gm37170 Gm30173 Gm20750 Gfm1 Ift80
Smc4 Golim4 Gm26771 Cct3 Tsacc Mex3a Khdc4 Gm43714 Zbtb7b Il6ra Gm42809 Atp8b2 Gm23723 Gm43712 Crtc2 Gatad2b Ints3 ENSMUSG00000087660 ENSMUSG00000085956 Tnfaip8l2 Prpf3 Gm26594 Bola1 H2bc21 H2ac20
H4c14 Gm38227 Gdap2 Wdr3 Sike1 Nras Gm15471 Gstm4 Cyb561d1 Psma5 ENSMUSG00000085102 Slc72a1 Agl Ptbp2 Larp7 Zgrf1 Gm35986 Mttp Sh3glb1 Odf2l Fubp1 Dnajb4 Srsf11 Rps20 Gm24016
Pdp1 1700123M08Rik Pnisr Ufl1 Pnrc1 Zfp292 B4galt1 Nfx1 Gm24837 Ubap1 Atosb Tesk1 Arhgef39 Gba2 Rgp1 1700055D18Rik Tomm5 Trim14 Gm16731 Tgfbr1 Smc2 Smc2os Ctnnal1 Ptbp3 ENSMUSG00000073843
Rps6 Yipf1 Cpt2 Scp2 Gm17354 Zfyve9 Kti12 Efcab14 Gpbp1l1 Prdx1 Btbd19 Atp6v0b Zfp691 Rragc Gm12905 Gm12915 Mtf1 ENSMUSG00000073753 Sesn2 Stx12 Gm13033 Sytl1 Cep85 Ddost Mul1
Crocc Necap2 ENSMUSG00000048406 Dhrs3 Mad2l2 Ubiad1 Park7 ENSMUSG00000090057 Gm43610 Lmbr1 ENSMUSG00000097561 Tmem214 Fam53a ENSMUSG00000097271 Nsd2 Mir7036b Nop14 Grk4 Trmt44 Bloc1s4 Gm43701 Man2b2 Zbtb49 Lyar Gm7854
Gm43020 Med28 ENSMUSG00000118495 Tlr1 Ugdh Usp46 Exoc1 Gm43057 Ythdc1 Dck Mthfd2l Antxr2 Gm42759 ENSMUSG00000045238 ENSMUSG00000089809 Gm17092 Tmem175 Gak Ddx51 Noc4l Srrd Hps4 Gm17122 Rnf10 Taok3
Wsb2 Drc10 Tpcn1 Tmem116 Anapc7 Gm42907 Snrnp35 Dhx37 Gm43752 Sumf2 Chchd2 Rfc2 Lrwd1 Alkbh4 4933404O12Rik Agfg2 Zkscan1 Cnpy4 Taf6 Zfp68 Gm42815 Ints1 Psmg3 Gm26938 Ccz1
ENSMUSG00000093856 Gm15708 Rnf6 D5Ertd605e Ubl3 Gm15408 Pds5b Bet1 Phf14 Pot1a Impdh1 Nup205 Fmc1 ENSMUSG00000104326 ENSMUSG00000076490 Rny1 Krabd3 Gm16630 Skap2 Gm44077 Gm25726 Abcg2 Smarcad1 Hpgds Gm42889
Pcgf1 Alms1 Dusp11 4930553P18Rik Snrpg C87436 ENSMUSG00000101655 Shq1 Setmar Setd5 Tatdn2 Rpl32 Snora7a Mbd4 Ift122 Zfp239 ENSMUSG00000118520 Ptpn6 Cops7a Mrpl51 Ncapd2 ENSMUSG00000030337 Gm43635 BC064078 2310001H17Rik
H4c16 Gm43969 H2aj ENSMUSG00000105415 Tuba3b Ppfibp1 Tsen34 Mboat7 Rpl28 Ube2s ENSMUSG00000109080 Zfp582 Zfp110 Zfp128 Rps5 Trim28 Gm45508 Dmpk Opa3 Vasp Tomm40 Lncob1 Bcl3 Gm16184 Kcnn4
Zfp428 Pafah1b3 Tgfb1 Ccdc97 Eid2b Plekhg2 Mrps12 Sars2 Yif1b Zfp790 Zfp568 Tbcb Polr2i Sdhaf1 Proser3 Mir9769 ENSMUSG00000104113 Uba2 Gm30684 Zfp619 AI987944 Gm17102 Zfp715 Zfp175 ENSMUSG00000076036
Nucb1 Dbp Gm45041 E2f8 Prmt3 Gm45001 Gas2 Atp10a Gm32633 Mphosph10 Mcee 4833412C05Rik Chaserr Klhl25 Pex11a Wdr93 Cib1 Gdpgp1 Fes Ramac Picalm Gm45220 Pcf11 Alg8 Gm44507
Thap12 ENSMUSG00000086477 Lrrc51 Rrm1 Tpp1 Mrpl17 Rpl27a Snora3 ENSMUSG00000073867 Btbd10 Cyp2r1 Nucb2 Gm23229 Coq7 Polr3e Gm29759 Tnrc6a Katnip Gtf3c1 Lat Eif3c Cln3 Apobr Pagr1a Pagr1b
Gm44729 Zfp747 Zfp764l1 Zfp668 Vkorc1 Kat8 5830432E09Rik Inpp5a Gm16201 Prr33 Cd81 R74862 ENSMUSG00000099151 Tpcn2 Arhgef18 Xab2 Pet100 Ccl25 Elavl1 Gm45592 Arhgef7 Upf3a Smim19 Slc20a2 Letm2
ENSMUSG00000043794 Pofut3 Ppp2cb Dctn6 Gm29243 Prag1 Frg1 Ccdc110 ENSMUSG00000074357 Fbxo8 Cep44 Atp6v1b2 Slc18a1 Zfp866 Ndufa13 Armc6 Sugp2 Mvb12a Zfp709 Zfp827 Otud4 Anapc10 Abce1 Elmod2 Asf1b
Gm10644 Prkaca Gm50464 Calr ENSMUSG00000087685 1700051O22Rik Heatr3 ENSMUSG00000055968 Mir7071 Chd9 Rbl2 Herpud1 Gm15890 Adgrg1 Cfap20 Pskh1 Slc7a6os Prmt7 Cyb5b Rps26-ps1 Atxn1l Cmtr2 Gcsh Gan Hsdl1
Klhdc4 ENSMUSG00000077421 Zc3h18 Chmp1a Spata33 Ccsap Taf5l Cog2 Arv1 Ttc13 Gm10722 Gm10717 Sesn3 Taf1d Cep295 S1pr2 Cdkn2d Qtrt1 Gm16853 Zfp810 Anln Herpud2 Gm29642 Prdm10 4930517E14Rik
Dcps Cdon Ddx25 Pus3 Ccdc15 ENSMUSG00000087047 Gm30373 Pts Gm47077 Pih1d2 Nkapd1 Ddx10 Exph5 Tmem266 Etfa Ulk3 Sema7a Stoml1 Hexa 4933433G08Rik Dennd4a Dpp8 Snx1 Ca12 Aph1b
Gm47047 Bnip2 Sltm Myo5a Tpbg Dipk2a ENSMUSG00000065346 ENSMUSG00000056418 Mrps22 Dbr1 Ppp2r3a Topbp1 Parp3 Rbm15b Traip Klhdc8b Arih2 Ccrl2 Gm47950 Gm31410 Plcd1 Gm17020 Ftsj1 Atp6ap2 Med14
Septin6 Sh2d1a Atp11c ENSMUSG00000089177 Rpl10 Ikbkg Dlg3 Nono Ftx Ribc1 Smc1a Bclaf3 Tmsb4x Mid1 Rb1cc1 ENSMUSG00000090031 Rdh10 Il17a Gm20587 Kansl3 Sema4c Gm33533 Unc50 Coa5 ENSMUSG00000085391
ENSMUSG00000092553 Il1r1 ENSMUSG00000099576 Gm5976 Inpp1 Bzw1 Orc2 Gm15834 Trak2 Stradb Nop58 Raph1 Gm28981 Mettl21a Gm28982 Rpe ENSMUSG00000094655 Mir1928 Ttll4 Gm28294 Fam124b Pde6d Ugt1a7c Gm15374 Asb1
Thap4 Dtymk D2hgdh Rnf152 Gm17634 Ralb Dbi 3110009E18Rik Tmem163 Pfkfb2 Gm29427 Nucks1 Gm37676 Elk4 Rbbp5 6030442K20Rik Snrpe Gm38140 Lgr6 Tsen15 Shcbp1l Dhx9 Acbd6 ENSMUSG00000049881 Cop1
Vamp4 Dcaf6 Gm7626 Hsd17b7 3110045C21Rik Ufc1 Gm37450 Slamf7 Ncstn Copa Slamf9 Tagln2 Ifi208 Akt3 Adss2 ENSMUSG00000055676 Itpkb Lin9 Gm38293 Gm5533 Enah Taf1a Gm26169 Gm37095 Flvcr1
Batf3 ENSMUSG00000097416 Hsd11b1 Mthfd1l Fbxo30 ENSMUSG00000097007 Phactr2 Hivep2 Cited2 Reps1 Gm48546 Ifngr1 Ahi1 ENSMUSG00000097107 Tspyl4 ENSMUSG00000046463 Traf3ip2 Gm16364 Wasf1 Cdc40 Fig4 Bend3 Gm47392 Nepn Serinc1
P4ha1 Dnajb12 Prf1 Kifbp ENSMUSG00000105203 Dna2 ENSMUSG00000045391 Ctnna3 Gm32255 ENSMUSG00000112619 Cdk1 Cabin1 Gstt3 Gm20441 Gm867 Icosl Agpat3 ENSMUSG00000112641 2610008E11Rik Cdc34 Ptbp1 E130317F20Rik Med16 ENSMUSG00000095023 Arid3a
Gpx4 Cbarp Fam174c Mob3a Slc39a3 Pias4 Eef2 Fzr1 Dohh Gna11 Nfyb Nopchap1 Washc4 Tcp11l2 Polr3b ENSMUSG00000097309 Cry1 ENSMUSG00000112326 ENSMUSG00000092686 Pmch Washc3 Ikbip Apaf1 Slc25a3 Nedd1
Lta4h Ndufa12 Gm16155 Ube2n Eea1 Cep290 Tmtc3 Ppp1r12a Thap2 Gm33677 Cand1 Gm35696 Ppm1h B4galnt1 R3hdm2 Shmt2 Rdh1 Rdh16f1 Naca Cs Sf3a1 Ccdc157 Osm Thoc5 Pold2
H2az2 ENSMUSG00000085652 ENSMUSG00000085091 Ppp3r1 C1d Vps54 Pus10 Pex13 Chac2 Nprl3 Stk10 Rars1 Pwwp2a Ttc1 Gm12159 Thg1l Trim41 Ube2b Rad50 ENSMUSG00000087347 Trim17 H2ac25 H2bc26 ENSMUSG00000106175 Zkscan17
4933439C10Rik Mprip Epn2 Ubb ENSMUSG00000087120 Adprm Sco1 ENSMUSG00000072809 Tmem107 Cyb5d1 Naa38 Slc16a13 Gm21988 Rnasek Rabep1 Pimreg Zzef1 Cyb5d2 Mnt Hic1 Dbil5 Gemin4 Timm22 Ssh2 Nufip2
Supt6 Sdf2 Crlf3 Myo1d Slfn1 ENSMUSG00000083161 Snord7 Gm37391 Chct1 Appbp2 Appbp2os Ppm1d Med13 Smg8 Rad51c Tex14 Srsf1 Gm11508 Coil Cox11 Stxbp4 Spag9 Luc7l3 Osbpl7 Gm11574
Tbkbp1 Gm11592 Psmb3 Pip4k2b Mir8102 Fbxo47 Gm11630 Arl5c Ormdl3 Eif1 Stat5b Coasy Coa3 Rdm1 ENSMUSG00000065251 Tmem101 G6pc3 Eftud2 Dnaaf19 Fmnl1 Spata32 Arhgap27os3 Strada Kpna2 Gna13
Gm11696 Cog1 Mtnap1 Vcf1 Tmem94 Trim65 Exoc7 Sphk1 Snhg16 Usp36 Slc38a10 Actg1 ENSMUSG00000093264 Mir6935 Sirt7 Mir6936 ENSMUSG00000053613 Lrrc45 Csnk1d Dtnb Dnmt3a Ncoa1 Rhob Laptm4a Slc66a3
Rrm2 Nampt Gm24922 Mir1938 G2e3 Arhgap5 Akap6 ENSMUSG00000096349 ENSMUSG00000095590 Cfl2 ENSMUSG00000113209 Psma6 Mbip Mipol1 Prps1l3 Gm49383 Psma3 Timm9 2700049A03Rik Dhrs7 Ppm1a Cdc50b Gm39473 Zbtb1 Hspa2
4930426I24Rik Rdh12 ENSMUSG00000112545 Gm49654 Zfp410 Gm47484 Fcf1 Arel1 Acyp1 Snw1 Foxn3 Gm19951 Gm47207 Gpr68 Rin3 Itpk1 ENSMUSG00000113722 Gm16084 Rcor1 Traf3 Coa8 Bag5 Gm15996 Gm37944 Ighv14-3
Macc1 Gdi2 Gm35413 Rala ENSMUSG00000113528 Vps41 Zkscan3 Nkapl H2ac15 H2bc15 ENSMUSG00000085331 H2bc12 H2ac12 H2bc11 H2ac11 ENSMUSG00000105433 H4c8 Gm11335 H3c6 Gm23340 Cmah ENSMUSG00000084788 Serpinb6b ENSMUSG00000114665 Riok1
Cage1 Gm47061 Smim13 Tbc1d7 Jarid2 Mylip Atxn1 Nup153 Nhlrc1 Iars1 Secisbp2 4833439L19Rik Tmed9 Il9 Spata31d1e Fancc Rsl1 Zfp429 Zfp87 Gm26965 Zfp273 Cep72 Pdcd6 Sdha Ccdc127
Slf1 2210408I21Rik 9330111N05Rik Gm4211 Lysmd3 Cetn3 ENSMUSG00000097793 Rasa1 Jmy Depdc1b ENSMUSG00000090358 Gpbp1 Mir449c Cdc20b Zbtb35 Abhd6 Psmd6 Top2b Gm48163 Nr1d2 Ube2e1 Saysd1 Zswim8 Samd8 Dennd6a
Actr8 Nisch Sh3bp5 Mapk8 Ghitm Gm15765 Wdhd1 Socs4 Gm49150 Gm49004 Mettl17 Zfp219 ENSMUSG00000096030 Lrp10 Rnf31 Psme2 Tm9sf1 Mdp1 Cryl1 Ift88 Lats2 Gm49361 Ska3 Mrpl57 Rcbtb1
Wdfy2 Mir8098 Defb42 Dpysl2 Rhobtb2 Polr3d Mir320 Xpo7 Gm16409 ENSMUSG00000089733 Gpalpp1 Nufip1 Serp2 Dnajc15 ENSMUSG00000115450 ENSMUSG00000115637 Rgcc Kbtbd7 Bora Rbm26 Dzip1 Dnajc3 Ubac2 Prkaa1 Wdr70
Spef2 Dap Mtdh 9430069I07Rik Pabpc1 Azin1 Angpt1 ENSMUSG00000097805 Eny2 Nudcd1 Rad21 Taf2 Derl1 Zhx1 Gm29394 Atad2 Gm37947 Dennd3 4933427E11Rik Jrk Adck5 Ppp1r16a Arhgap39 1110038F14Rik Gm22107
Txn2 Rac2 Cyth4 Gga1 Eif3l Polr2f 1700088E04Rik Gtpbp1 Syngr1 Sack1f Mrtfa 4930483J18Rik ENSMUSG00000080527 Tspo Samm50 5031439G07Rik Cdpf1 Pim3 Gxylt1 Twf1 ENSMUSG00000097643 Slc38a2 Gm38144 Endou Hdac7
Lmbr1l Racgap1 Csrnp2 Tfcp2 Smagp Slc4a8 A330009N23Rik Krt6b Rarg Myg1 Atp5mc2 Zfp597 Ubald1 ENSMUSG00000093897 Gm15897 Ntan1 ENSMUSG00000099314 P2rx6 Lrrc74b Hira Dvl3 Gm16618 Camk2n2 Polr2h Senp2
Etv5 ENSMUSG00000116946 Ncbp2 Ncbp2as2 Senp5 Parp14 Gm49734 Gm15638 Cblb Rpl24 Gm28037 Tfg 1700022E09Rik ENSMUSG00000084746 Gm10791 Hemk2 Synj1 Ifngr2 Tmem50b Cbr3 Morc3 ENSMUSG00000116927 Chaf1b Brwd1 ENSMUSG00000117289
Hmgn1 Prdm15 Scaf8 Tfb1m 1700102H20Rik 3300005D01Rik Tulp4 Agpat4 Mrpl18 Tcp1 Wtap ENSMUSG00000085705 Zfp51 Zfp983 ENSMUSG00000117070 Elob Abca17 Mlst8 Pkd1 Zfp598 Hagh Fahd1 Cramp1 Capn15 1700022N22Rik
Bnip1 ENSMUSG00000117263 Zfp523 ENSMUSG00000117171 Brpf3 Gm49864 ENSMUSG00000098994 Trp53cor1 Mtch1 Pim1 Gm50019 ENSMUSG00000118295 Pknox1 ENSMUSG00000093323 Zfp871 ENSMUSG00000091968 Myo1f Ndufa7 Rps28 Rnf5 Snord52 Csnk2b Gpank1 Ltb Lta
Mir6974 ENSMUSG00000087443 ENSMUSG00000073405 BC023719 ENSMUSG00000092457 Gtpbp2 Sh3gl1 Hdgfl2 Uhrf1 Safb2 Safb Dus3l Gpr108 Vapa Rab31 Ankrd12 Ddx11 ENSMUSG00000073374 Rasgrp3 Fam98a Strn Cebpzos Rmdn2 Hnrnpll Dync2li1
Gm49969 1110020A21Rik 4833418N02Rik Foxn2 Gm49992 Gm6225 Map3k8 4833419F23Rik Gm50096 Svil Gm26682 Ccny Mib1 Riok3 Npc1 Pik3c3 Iws1 Fam53c Ctnna1 Slc23a1 ENSMUSG00000118358 Sra1 ENSMUSG00000065145 Hdac3 Rell2
Gnpda1 Trim36 ENSMUSG00000103616 Fem1c Ap3s1 Atg12 Psmg2 Ptpn2 Mex3c Lipg Hdhd2 Haus1 Naa12 Txnl4a Nfatc1 Zfp516 Gm45871 Ppp6r3 Chka ENSMUSG00000082848 Tbc1d10c Gm50230 ENSMUSG00000117718 Pcx Rbm4b
Rbm14 Gm21992 Bbs1 4930481A15Rik Kat5 Gm50315 Pola2 Arl2 Ccdc88b Fkbp2 Fermt3 Zfta Rtn3 Hnrnpul2 Ttc9c Eml3 Rom1 Vps37c Ccdc86 Ms4a1 ENSMUSG00000099757 Mrpl16 Patl1 Mpeg1 Fam111a
Psat1 Vps13a D030056L22Rik Zfand5 Pum3 Ric1 Tm9sf3 Lcor Rrp12 Pi4k2a Zfyve27 Erlin1 Hif1an Slf2 Sfxn3 Slk Gpam ENSMUSG00000118099 Fhip2a B230217O12Rik Gfra1 Nanos1 Sfxn4 Nmt2 Dclre1c
Gm23691 Upf2 Gm37343 Ankrd16 Fbh1 Trdmt1 Skida1 Commd3 4930426L09Rik Pip4k2a Enkur Thnsl1 Abi1 Nrarp Tprn ENSMUSG00000086779 Agpat2 Gfi1b Dync2i2 Zdhhc12 Lrrc8a ENSMUSG00000100747 Crat Gpr107 D330023K18Rik
Abl1 Nup214 Garnl3 Traf1 Ttll11 Rc3h2 Rabgap1 Zbtb26 Lhx2 ENSMUSG00000085201 Rpl35 Kynu Qtman Rnd3 Stam2 Nr4a2 Tanc1 Gcg Dhrs9 Pdk1 Hoxd3 Itgav Zdhhc5 Slc43a1 Ptprj
Mtch2 Psmc3 Arfgap2 Cd44 Lmo2 Eif3m Arl14ep Lpcat4 Spred1 Bub1b Disp2 Mapkbp1 Gm28042 ENSMUSG00000087458 Jmjd7 AV039307 Ttbk2 Ubr1 Ccndbp1 Ppip5k1 Golm2 Gm14019 Ctdspl2 ENSMUSG00000081219 ENSMUSG00000086416
Secisbp2l Ciao1 Tmem127 ENSMUSG00000103957 Anapc1 Zc3h6 Gm10762 Ckap2l Gm14023 Ubox5 Fastkd5 Slc4a11 Ap5s1 Mavs ENSMUSG00000082044 Rnf24 Lamr1-ps1 Kif16bos Rrbp1 Crnkl1 Cfap61 E130215H24Rik Abhd12 4930556L07Rik Csnk2a1
Pofut1 Pigu Mir695 Edem2 Gm14224 Rbl1 Serinc3 0610039K10Rik Dnttip1 Wfdc3 Acot8 Zswim3 Ctsa Neurl2 Prex1 Stau1 Snai1 Ptpn1 Zfp64 Pmepa1 Pmepa1os Ankrd60 Ythdf1 Gmeb2 ENSMUSG00000084033
Polr3k Mrps28 ENSMUSG00000102834 Pde7a Tbl1xr1 Ect2 1700125G22Rik Gpr160 Actl6a Dnajc19 ENSMUSG00000085655 Acad9 Bbs7 Gm43820 Mgarp Ndufc1 Gm10293 Gm30292 Ufm1 Commd2 Ankub1 Rnf13 ENSMUSG00000106553 Dhx36 Miso1
Shox2 Trim59 Kpna4 Gm37256 Gm16000 ENSMUSG00000074513 Sh3d19 Cd1d2 Arhgef11 ENSMUSG00000093230 Crabp2 Gpatch4 Tmem79 Lamtor2 Dap3 Rusc1 Fdps Slc50a1 Flad1 Adar Slc39a1 Gm16048 Ilf2 Snx27 ENSMUSG00000084846
Zfp687 Hmgb1-ps5 ENSMUSG00000106383 Mrps21 C920021L13Rik Gm43554 Sf3b4 ENSMUSG00000097204 ENSMUSG00000095701 ENSMUSG00000064796 Terc Txnip Pex11b Gm42957 Nudt17 Atp1a1 Csde1 Olfml3 Dclre1b Ap4b1 Gm43064 Lrig2 Gm24223 Ppm1j St7l
Rap1a Sars1 Gm26358 Gm43191 Slc35a3 Bcar3 Snora24 ENSMUSG00000104960 Gm43011 Ap1ar Gm43653 Egf Mcub Sec24b Ostc Rpl34 Gm42997 Pdlim5 9530052C20Rik Gm24728 Zzz3 Rabggtb Lrriq3 Fpgt Plag1
Chchd7 Nsmaf Atp6v0d2 Mms22l ENSMUSG00000083872 Akirin2 Smu1 Rpp25l Stoml2 Atp8b5 Ccdc107 Rmrp Tln1 Creb3 Alg2 Slc44a1 Hsdl2 E130308A19Rik Cntln Junos Usp1 Pgm1 Jak1 0610043K17Rik Gm12798
Dnai4 Slc35d1 Btf3l4 Atpaf1 Mknk1 Nsun4 Lrrc41 Uqcrh Eif2b3 Ipo13 Elovl1 Cdc20 Ebna1bp2 Cfap57 Ppih Ppcs Zmynd12 Hivep3 Nfyc Zfp69 Smap2 Cap1 Ppie Utp11 Thrap3
Ago3 Ak2 Tmem39b Zcchc17 Snrnp40 Pum1 Gmeb1 Themis2 Ppp1r8 Gpn2 Pigv Rps6ka1 ENSMUSG00000086884 Mir700 Zfp46 Luzp1 Eif4g3 Epha2 Fbxo6 Kif1b Gm23405 Espn ENSMUSG00000098385 Lrrc47 Nadk
Vwa1 Ccnl2 Acap3 Pusl1 Gm37090 Gm25982 Noc2l Gm43017 Gtpbp10 Tmem243 Dmtf1 Speer1m Gsap Gm43566 Snhg26 Hycc1 Gm18038 ENSMUSG00000086769 Galnt11 ENSMUSG00000054116 Paxip1 Il6 Selenoi Abhd1 Ppm1g
Ift172 Gm43811 Maea Mxd4 Rnf4 Add1 Grpel1 2210406O10Rik Tada2b Cfap184 Jakmip1 Cpeb2 Gm42983 ENSMUSG00000105459 Rfc1 Ube2k Pds5a ENSMUSG00000106768 Limch1 Guf1 ENSMUSG00000107291 Txk Ociad1 ENSMUSG00000107272 Rasl11b
Cep135 Cenpc1 Stap1 Mob1b 2010109A12Rik Ccni Gm33370 Gm33100 Gm9484 Enoph1 Zfp644 Gm28039 Atp5me ENSMUSG00000118523 Ankle2 ENSMUSG00000104970 Pgam5 Fbrsl1 Gm42596 Ulk1 Gm15989 Ficd Mmab Mvk Gltp
Gm57857 Cabp1 Triap1 Gatc Gm43785 Rbm19 Fam216a Gpn3 Atp2a2 Bcl7a ENSMUSG00000087336 Denr Cdk2ap1 Ddx55 Bri3bp Aacs Gusb Crcp Rabgef1 Tmem248 Gm6598 Gm43481 Bcl7b Baz1b Ccl26
Polr2j Spacdr Mblac1 Zfp157 Zfand2a Amz1 Zfp316 BC030343 Eif2ak1 Arpc1a Mir7k ENSMUSG00000106674 N4bp2l2 Casd1 Asns Samtor Gm42852 Snd1 Mir129-1 Calu Atp6v1f Tmem209 Cnot4 Adck2 Trbv31
Tpk1 Ezh2 Zfp282 Zfp777 ENSMUSG00000092928 Lrrc61 Znrf2 Vmn1r4 Lancl2 2610300M13Rik Il12rb2 Igkv11-114 Ino80b Dctn1 Paip2b Sfxn5 Tprkb Nat8f1 Tia1 ENSMUSG00000093162 Gfpt1 Rab7 Chchd6 Chchd4 Slc25a26
Eogt Gm44065 Gm26175 Gm44104 Trnt1 Crbn Brk1 Tamm41 Washc2 9530062K07Rik Marchf8 Gm44957 Gm43863 Fxyd4 M6pr Aicda Gm20531 Ccnd2 Itfg2 BC035044 Gm44000 Klrk1 Magohb Gm44958 Lockd
Etnk1 ENSMUSG00000085658 Rassf8 Ergic2 4732416N19Rik Caprin2 Zfp628 Zscan22 Ccdc9 Dact3 9330104G04Rik Irf2bp1 Sympk Foxa3 ENSMUSG00000097266 Gm44698 Polr1g Pvr Zfp235 Pou2f2 Dedd2 Gsk3a Cic Gm20479 Sertad3
Supt5 Ech1 Wdr87 Zfp420 Capns1 Wdr62 Zbtb32 Cox6b1 Tmem147 Tmem147os Lsm14a Cebpa Gm45091 Dpy19l3 Ccne1 Pop4 Gm28453 Klk9 Napsa Ntn5 Saal1 Gm2788 Gm45282 Gm44718 Mtmr10
Gm45212 Tars3 Tm2d3 Lrrc28 ENSMUSG00000086628 Gm44686 Slco3a1 Aen Polg ENSMUSG00000108599 Prc1 Hddc3 Pde8a 2900076A07Rik Gm45845 Btbd1 Gm44991 Abhd17c ENSMUSG00000097016 Gm44861 2310010J17Rik Nars2 C230038L03Rik Pak1 Coa4
Fchsd2 Arap1 ENSMUSG00000110301 Gm45380 ENSMUSG00000073985 Il18bp Xntrpc Rnf121 Xndc1 ENSMUSG00000052749 Trim30d Arfip2 ENSMUSG00000089847 Gm45799 Rrp8 Tmem9b 4930431P19Rik Wee1 Swap70 Eif4g2 Psma1 4933406I18Rik Gde1 Rexo5 Eri2
Sgf29 2510046G10Rik Coro1a Mylpf Tbc1d10b Zfp553 Sephs2 Zfp629 Orai3 Zfp646 Gm21974 Zfp696 Rusf1 Chst15 Gm15582 Abraxas2 Stk32c ENSMUSG00000110169 Bet1l Gm45785 Sirt3 Psmd13 Pkp3 Irf7 Mob2
Tnni2 Tspan32os Tssc4 Ctxn1 Gm7461 Gm6410 Cln8 Atp7b Alg11 Mrps31 Gm45453 Tacc1 Ddhd2 Gm17484 Ash2l Zfp703 Erlin2 Rnf122 Mak16 ENSMUSG00000110015 ENSMUSG00000109880 Dusp4 Mfhas1 Cldn23 Tlr3
Gm45542 Rwdd4a Trappc11 Ing2 E030037K01Rik Gm19170 Atp13a1 Borcs8 Rfxank ENSMUSG00000079033 Uba52 Ell ENSMUSG00000080058 Mrpl34 Gtpbp3 Colgalt1 Zfp882 Zfp961 Rab8a Klf2 Calr3 1700030K09Rik Slc35e1 ENSMUSG00000097000 Tmem38a
Smim7 ENSMUSG00000093276 Gm30329 Smarca5 Gm45538 Il15 Rnf150 Ddx39a Mir8111 Rfx1 C330011M18Rik Brme1 Cc2d1a Mri1 Rnaseh2a Dhps Or7c19 4921524J17Rik Dnaja2 Brd7 Gins3 Setd6 Pdp2 Ciao2b Tmem208
Fbxl9 Zdhhc1 Atp6v0d1 ENSMUSG00000104168 Carmil2 Gfod2 Sntb2 Wwp2 Dhodh Vac14 Mlkl Kars1 Terf2ip Gm20694 Sdr42e1 Mbtps1 Dnaaf1 Cotl1 Mir7687 Vps9d1 Zfp276 Mc1r Drc4 Egln1 Tomm20
Gm10720 Tmem123 Birc3 Mre11a Ankrd49 Keap1 Prkcsh Odad3 Matcap2 Aplp2 Gm27201 Slc37a2 Gm48081 Msantd2 Gm48129 Ubash3b Pou2f3 C2cd2l H2ax ENSMUSG00000105072 Gm48853 Cxcr5 Ddx6 Phldb1 Kmt2a
Ube4a Cd3e Cep164 Dixdc1 Gm25558 Pou2af3 Zc3h12c Hmg20a Snx33 Gm18996 Fam219b ENSMUSG00000097445 Edc3 Clk3 Celf6 Parp6 ENSMUSG00000052143 ENSMUSG00000074256 Dis3l Hacd3 Spg21 Herc1 Gm15563 Gtf2a2 Mindy2
Gm27255 ENSMUSG00000099310 Nedd4 Slc17a5 Htr1b Irak1bp1 Hmgn3 Gm29054 Lca5 Ttk Bckdhb Gm36278 Cyb5r4 Morf4l1 U2surp Gm28424 Rnf7 ENSMUSG00000100522 Pxylp1 Slc25a36 Copb2 ENSMUSG00000051074 Nck1 Srprb Gm37563
Nudt16 Aste1 Nek11 Poc1a Dusp7 Rpl29 Acy1 Rrp9 Iqcf1 Ifrd2 Gm16343 ENSMUSG00000102324 Gpx1 Celsr3 Ccdc51 Tma7 Gm4644 Ccdc12 Fam240a Clasp2 Cnot10 Gm33460 Golga4 Dlec1 Wdr48
Gm2449 ENSMUSG00000110730 Ctnnb1 Zfp445 Lars2 Lztfl1 Ppp2r3d Ccdc22 Gm36995 Wdr45 Gm45208 Syn1 Cfp Slc25a5 Stag2 Gm37564 Bcorl1 Arhgef6 Rbmx F8a Arhgap4 Flna Gm14846 F8 Fundc2
Eif2s3x Gm14848 Abcb7 5530601H04Rik Dach2 Vcf2 Gnl3l Gm15157 Cdkl5 Gemin8 Tlr7 G530011O06Rik ENSMUSG00000101059 Pcmtd1 Cspp1 Gm38319 Khdc1a Khdc1c Smap1 Zfp451 Arhgef4 Smim39 Lipt1 Map4k4 Il18rap
